Organism: Homo sapiens
Source: Harmonizome dataset DisGeNET Gene-Disease Associations
Set type: disease
Association: gene-disease associations curated from genetic association studies
Measurement: genetic association by data aggregation from genome-wide association and other genetic association studies

Genes (8):
- CLIC3 (CLIC family member 3)
- CRTC1 (CREB regulated transcription coactivator 1)
- CXCL12 (C-X-C motif chemokine ligand 12)
- MAML2 (mastermind like transcriptional coactivator 2)
- MUC1 (mucin 1, cell surface associated)
- MUC4 (mucin 4, cell surface associated)
- MUC6 (mucin 6, oligomeric mucus/gel-forming (gene/pseudogene))
- POU5F1 (POU class 5 homeobox 1)

Set: Mucoepidermoid Carcinoma Of Salivary Gland
Link: https://www.disgenet.org/browser/0/1/0/C1335903
